Organism: Homo sapiens
Source: Gene Ontology annotations
Aspect: biological process
Evidence codes: IEA electronic annotation

Genes annotated directly (1):
- ATF2 (activating transcription factor 2): involved in, IEA

GO term: abducens nucleus development
The process whose specific outcome is the progression of the abducens nucleus over time, from its formation to the mature structure.
Identifier: GO:0021742
Parent terms: is a neural nucleus development; part of pons development
